Organism: Homo sapiens
Source: Harmonizome dataset HMDB Metabolites of Enzymes
Set type: metabolite
Association: protein-metabolite associations by manual literature curation
Measurement: association by literature curation

Genes (26):
- APOC2 (apolipoprotein C2)
- CEL (carboxyl ester lipase)
- CES1 (carboxylesterase 1)
- DGAT1 (diacylglycerol O-acyltransferase 1)
- DGAT2 (diacylglycerol O-acyltransferase 2)
- GPAT3 (glycerol-3-phosphate acyltransferase 3)
- LIPC (lipase C, hepatic type)
- LIPE (lipase E, hormone sensitive type)
- LIPF (lipase F, gastric type)
- LIPG (lipase G, endothelial type)
- LPL (lipoprotein lipase)
- MGLL (monoglyceride lipase)
- MOGAT1 (monoacylglycerol O-acyltransferase 1)
- MOGAT2 (monoacylglycerol O-acyltransferase 2)
- MOGAT3 (monoacylglycerol O-acyltransferase 3)
- MTTP (microsomal triglyceride transfer protein)
- P4HB (prolyl 4-hydroxylase subunit beta)
- PLB1 (phospholipase B1)
- PLIN4 (perilipin 4)
- PNLIP (pancreatic lipase)
- PNLIPRP1 (pancreatic lipase related protein 1)
- PNLIPRP2 (pancreatic lipase related protein 2 (gene/pseudogene))
- PNLIPRP3 (pancreatic lipase related protein 3)
- PNPLA2 (patatin like domain 2, triacylglycerol lipase)
- PNPLA3 (patatin like domain 3, 1-acylglycerol-3-phosphate O-acyltransferase)
- PNPLA4 (patatin like domain 4, phospholipase and triacylglycerol lipase)

Gene list: TG(18:2(9Z,12Z)/18:1(9Z)/20:2(11Z,14Z))[iso6]
Link: http://www.hmdb.ca/metabolites/HMDB10484
